Organism: Homo sapiens
Source: miEAA, GO Annotations indirect mature

microRNAs (1):
hsa-miR-197-3p

microRNA set: regulation of mitochondrial DNA replication (GO:0090296)
